Organism: Saccharomyces cerevisiae S288C
Source: Saccharomyces Genome Database phenotype annotations

Genes whose perturbation gives this phenotype (78):
- PRP24 (U6 snRNP complex subunit PRP24): conditional, classical genetics, elevated temperature (37°C) PMID:2676722
- RAT1 (ssRNA exonuclease RAT1): repressible, classical genetics, with methionine (repressing conditions), decreased nascent transcript cleavage of pre-rRNA PMID:24498264
- RPA135 (DNA-directed RNA polymerase I core subunit RPA135): reduction of function, classical genetics PMID:17466624
- RPB9 (DNA-directed RNA polymerase II core subunit RPB9): null, classical genetics, abnomally large transcripts; due to altered transcription start sites PMID:7800482
- RAI1 (decapping nuclease): null, classical genetics, 4-fold change in RNA species; ~1000 upregulated and ~1000 downregulated RNA species corresponding to PMID:33139726
- RIO1 (protein kinase RIO1): overexpression, classical genetics, relocated from 40S to 80S fraction in sucrose gradient PMID:24948609
- BUD13 (Bud13p): conditional, classical genetics, elevated temperature (37°C), pre-mRNA splicing abolished PMID:12871902
- HHT1 (histone H3): conditional, classical genetics, permissive temperature (30°C), strain carries deletions of the HHT1 and HHT2 genes encoding identical proteins; mutant histone H3 i PMID:21685365
- PHO92 (mRNA-binding phosphate metabolism regulator): null, homozygous diploid, sporulation | synchronized, delay in the timing of IME1 mRNA downregulation in late prophase relative to wt, using an SK1 deriva PMID:35934316
- IME4 (mRNA (N6-adenosine)-methyltransferase): null, homozygous diploid, sporulation | synchronized, delay in the timing of IME1 mRNA downregulation in late prophase relative to wt, using an SK1 deriva PMID:35934316
- HPR1 (Hpr1p): null, large-scale survey PMID:18258809
- FHL1 (Fhl1p): null, classical genetics PMID:8164651
- SPT3 (transcriptional regulator SPT3): null, large-scale survey PMID:16027361
- RPB4 (DNA-directed RNA polymerase II subunit RPB4): conditional, classical genetics, elevated temperature (37°C) PMID:12857861
- PXR1 (telomerase inhibitor): null, classical genetics PMID:12107183
- NUP2 (nucleoporin NUP2): null, large-scale survey PMID:18258809
- NUP60 (FG-nucleoporin NUP60): null, large-scale survey PMID:18258809
- MTR2 (Mtr2p): conditional, classical genetics, nonpermissive temperature (37°C) PMID:29212662
- FKH2 (forkhead family transcription factor FKH2): null, classical genetics, alpha-factor block release, G2-specific cell cycle expression altered with decreased and delayed induction with a small increase PMID:10899128
- BDP1 (transcription factor TFIIIB subunit BDP1): conditional, classical genetics, elevated temperature (37°C), increased levels of tRNA-Ile processing intermediates PMID:11971960
- CRF1 (Crf1p): null, classical genetics, rapamycin treatment (200 ng/ml for 30 minutes) PMID:15620355
- PHO23 (Pho23p): null, classical genetics, increase in read-through transcripts due to termination defects PMID:21709022
- RPL11A (60S ribosomal protein uL5 RPL11A): null, classical genetics, decreased ratio of 25S rRNA to 18S rRNA PMID:3282992
- NUP145 (nucleocytoplasmic transporter NUP145): repressible, classical genetics, similar results observed using probes for all other intron-containing tRNA families PMID:8524308
- PRP19 (E3 ubiquitin-protein ligase PRP19): conditional, classical genetics, elevated temperature (37°C) PMID:2676722
- HHT2 (histone H3): conditional, classical genetics, permissive temperature (30°C), strain carries deletions of the HHT1 and HHT2 genes encoding identical proteins; mutant histone H3 i PMID:21685365
- NUP49 (FG-nucleoporin NUP49): conditional, classical genetics, elevated temperature (37°C), similar results observed using probes for all other intron-containing tRNA families PMID:8524308
- NAB2 (mRNA-binding protein NAB2): reduction of function, classical genetics, increased transcriptional readtrough and intron retention PMID:33113357
- HIR2 (Hir2p): null, classical genetics PMID:8417331
- MTR4 (ATP-dependent RNA helicase MTR4): repressible, classical genetics, accumulates in a discrete region of the nucleolus termed the poly(A) domain PMID:17403903
- CDC40 (Cdc40p): conditional, classical genetics, elevated temperature (37°C) PMID:2676722
- CBS1 (Cbs1p): reduction of function, classical genetics, intron-containing COB and COX1 mRNA precursors accumulate PMID:3329045
- NUP42 (FG-nucleoporin NUP42): null, large-scale survey PMID:18258809
- ELO2 (fatty acid elongase ELO2): null, classical genetics, α-factor (20μg/ml), unable to reduce CLN1 mRNA expression in the presence of α-factor (bar1 mutant background); in contr PMID:28745545; null, classical genetics, α-factor (20μg/ml), unable to reduce CLN2 mRNA expression in the presence of α-factor (bar1 mutant background); in contr PMID:28745545
- SET1 (histone methyltransferase SET1): null, classical genetics, increase in read-through transcripts due to termination defects PMID:21709022
- NAB3 (Nab3p): repressible, classical genetics, short form of this transcript disappears while the longer polyadenlyated form accumulates PMID:16973437
- THO2 (Tho2p): null, large-scale survey PMID:18258809
- PRP22 (DEAH-box ATP-dependent RNA helicase PRP22): conditional, classical genetics, elevated temperature (37°C) PMID:2676722
- SPN1 (transcription factor SPN1): conditional, classical genetics, Spt- phenotype due to altered transcription of his4-912(delta) allele PMID:12556496
- CEG1 (mRNA guanylyltransferase): conditional, classical genetics, elevated temperature (37°C), accumulation of pre-mRNA and loss of spliced mRNA PMID:8718687
- DXO1 (Dxo1p): null, classical genetics, 4-fold change in RNA species; ~1000 upregulated and ~1000 downregulated RNA species corresponding to PMID:33139726
- NUP116 (FG-nucleoporin NUP116): null, classical genetics, similar results observed using probes for all other intron-containing tRNA families PMID:8524308
- RNA1 (GTPase-activating protein RNA1): conditional, classical genetics, elevated temperature (35.5°C) PMID:352536
- NUP84 (Nup84p): null, large-scale survey PMID:18258809
- HIR3 (Hir3p): unspecified, classical genetics PMID:1406694
- NRD1 (Nrd1 complex RNA-binding subunit): conditional, classical genetics, elevated temperature (37°C) PMID:16652390; repressible, classical genetics, short form of this transcript disappears while the longer polyadenlyated form accumulates PMID:16973437; reduction of function, classical genetics, larger di-cistronic read-through snR13 transcript observed PMID:21709022; 2 more
- PET127 (Pet127p): null, classical genetics, several mitochondrial mRNAs and the 15S rRNA exhibit aberrant processing and/or stability PMID:9111353
- SPP382 (mRNA splicing protein SPP382): reduction of function, classical genetics, accumulation of unspliced pre-mRNA and decrease of spliced mRNA PMID:16945917
- MEX67 (Mex67p): conditional, classical genetics, nonpermissive temperature (37°C) PMID:29212662
- SAC3 (Sac3p): null, large-scale survey PMID:18258809
- IRE1 (bifunctional endoribonuclease/protein kinase IRE1): null, classical genetics, 5-fold upregulation of ATG8 mRNA relative to a 3-fold increase in wt cells after an 8 hour induction PMID:36757110
- SLT2 (mitogen-activated serine/threonine-protein kinase SLT2): null, classical genetics, heat shock (42°C), non-heat shock mRNAs are not retained in the nucleus after heat shock PMID:20823268
- NUP120 (Nup120p): null, large-scale survey PMID:18258809
- NUP159 (FG-nucleoporin NUP159): conditional, classical genetics, elevated temperature (37°C) PMID:7744966
- SRM1 (Ran guanyl-nucleotide exchange factor): conditional, classical genetics PMID:2676722
- MNE1 (Mne1p): null, classical genetics, failure to remove aI5-beta intron PMID:21257754
- CBS2 (Cbs2p): reduction of function, classical genetics, intron-containing COB and COX1 mRNA precursors accumulate PMID:3329045
- THP2 (Thp2p): null, large-scale survey PMID:18258809
- NPY1 (NAD(+) diphosphatase): null, classical genetics, 4-fold change in RNA species; ~1000 upregulated and ~1000 downregulated RNA species corresponding to PMID:33139726
- ADA2 (chromatin-binding transcription regulator ADA2): null, classical genetics, 40% of the affected genes show increased expression, the others show decreased expression PMID:18950642
- ELO3 (fatty acid elongase ELO3): null, classical genetics, α-factor (20μg/ml), unable to reduce CLN1 mRNA expression in the presence of α-factor (bar1 mutant background); in contr PMID:28745545; null, classical genetics, α-factor (20μg/ml), unable to reduce CLN2 mRNA expression in the presence of α-factor (bar1 mutant background); in contr PMID:28745545
- PRP21 (Prp21p): conditional, classical genetics, elevated temperature (37°C) PMID:2676722
- THP1 (Thp1p): null, large-scale survey PMID:18258809
- NUP188 (Nup188p): null, large-scale survey PMID:18258809
- ALD6 (aldehyde dehydrogenase (NADP(+)) ALD6): null, classical genetics, glucose-containing, downregulation of ZWF1 mRNA in comparison to wt after 12 hours in glucose-containing media during fe PMID:39273244
- RRP6 (exosome nuclease subunit RRP6): null, classical genetics, elevated temperature (37°C), accumulates in a discrete region of the nucleolus termed the poly(A) domain; Nop1p; 3'extended U14 s PMID:17403903
- SLU7 (mRNA splicing protein SLU7): conditional, classical genetics, permissive temperature (25°C) PMID:1406691
- RSP5 (NEDD4 family E3 ubiquitin-protein ligase): conditional, classical genetics, elevated temperature (37°C), similar results seen for both intron-containing and intronless tRNA PMID:14608372
- SPT4 (transcription elongation factor SPT4): null, classical genetics, increased accumulation of unspliced RPS25A and RPS27B RNAs PMID:12556496
- NUP100 (FG-nucleoporin NUP100): null, large-scale survey PMID:18258809
- MFT1 (Mft1p): null, large-scale survey PMID:18258809
- NSP1 (FG-nucleoporin NSP1): conditional, classical genetics, elevated temperature (37°C), similar results observed using probes for all other intron-containing tRNA families PMID:8524308
- HCM1 (Hcm1p): null, classical genetics, alpha factor block release, loss of cell cycle dependent expression of COX1 mRNA that normally peaks in the G2/M phases of the w PMID:33339134; null, classical genetics, alpha factor block release, loss of cell cycle dependent expression of PUT1 mRNA that normally peaks in S phase of the wt cell c PMID:33339134
- PRP18 (mRNA splicing protein PRP18): conditional, classical genetics, elevated temperature (37°C) PMID:2676722
- ASM4 (FG-nucleoporin ASM4): null, large-scale survey PMID:18258809
- SEN1 (DNA/RNA helicase SEN1): conditional, classical genetics, elevated temperature (37°C), increase in read-through transcripts due to termination defects PMID:25116135
- SPE3 (spermidine synthase): null, large-scale survey PMID:16027361
- NUP133 (Nup133p): null, classical genetics, similar results observed using probes for all other intron-containing tRNA families PMID:8524308; null, large-scale survey PMID:18258809

Phenotype: RNA accumulation: abnormal
Abundance of a specified RNA or class of RNAs.
